GBA
Homo sapiens, miEAA, miRTarBase mature

microRNAs (11):
- hsa-miR-4795-5p
- hsa-miR-1302
- hsa-miR-191-5p
- hsa-miR-1236-3p
- hsa-miR-4648
- hsa-miR-216a-3p
- hsa-miR-4298
- hsa-miR-4735-5p
- hsa-miR-128-3p
- hsa-miR-3681-3p
- hsa-miR-6733-3p
